# hepatic cyp3a4 expression

Organism: Homo sapiens
Source: Harmonizome dataset GAD Gene-Disease Associations
Set type: disease
Association: gene-disease associations curated from genetic association studies
Measurement: genetic association by data aggregation from genome-wide association and other genetic association studies

disease cluster belonging to disease group normalvariation (Genetic Association Database)

Genes (7):
- ABCB1 (ATP binding cassette subfamily B member 1)
- CYP3A4 (cytochrome P450 family 3 subfamily A member 4)
- FOXA2 (forkhead box A2)
- FOXA3 (forkhead box A3)
- HNF4A (hepatocyte nuclear factor 4 alpha)
- NCOR2 (nuclear receptor corepressor 2)
- NR1I2 (nuclear receptor subfamily 1 group I member 2)
